Gene set: early onset absence epilepsy
Species: Homo sapiens
Database: Harmonizome dataset DISEASES Text-mining Gene-Disease Association Evidence Scores
Description: A childhood electroclinical syndrome characterized by the occurrence of typical absence seizures starting between the age of four and ten years. (Human Disease Ontology, DOID_0050708)
Set type: disease
Association: gene-disease associations from automated text-mining of biomedical literature
Measurement: association by text-mining

Genes (7):
- SLC2A1 (solute carrier family 2 member 1)
- EFHC1 (EF-hand domain containing 1)
- CHRNB2 (cholinergic receptor nicotinic beta 2 subunit)
- SCN1B (sodium voltage-gated channel beta subunit 1)
- ADAR (adenosine deaminase RNA specific)
- TAP1 (transporter 1, ATP binding cassette subfamily B member)
- ADA (adenosine deaminase)
